Organism: Danio rerio
Source: Gene Ontology annotations
Aspect: molecular function
Evidence codes: IBA biological aspect of ancestor

Genes annotated directly (3):
- pex12 (peroxisomal biogenesis factor 12): enables, IBA
- fzr1b (fizzy and cell division cycle 20 related 1b): enables, IBA
- cdc20 (cell division cycle 20 homolog): enables, IBA

GO term: ubiquitin ligase activator activity
Binds to and increases the activity of a ubiquitin ligase.
Identifier: GO:1990757
Parent terms: is a ubiquitin-protein transferase activator activity
